Organism: Gallus gallus
Source: Gene Ontology annotations
Aspect: biological process
Evidence codes: IBA biological aspect of ancestor; IEA electronic annotation; ISS sequence or structural similarity

Genes annotated directly (2):
- SLC38A2 (solute carrier family 38 member 2): involved in, ISS
- SLC7A3 (solute carrier family 7 member 3): involved in, IEA; IBA

Genes annotated directly: involved in, IBA (13):
LOC112533511, LOC121107291, SLC3A1, SLC6A1, SLC6A11, SLC6A12, SLC6A13, SLC6A18, SLC6A2, SLC6A4, SLC6A6, SLC6A8, SLC7A4

Genes annotated directly: involved in, IEA (7):
SLCO5A1, LACAAT2L, SLC7A2, SLC7A11, SLC7A1, SLC7A5, SLC6A20

Further genes annotated to more specific terms (56):
- SLC7A6 (solute carrier family 7 member 6)
- VPS54 (VPS54 subunit of GARP complex)
- SLC6A15 (solute carrier family 6 member 15)
- LOC421965
- TMEM27 (transmembrane protein 27)
- CGTL (cystine/glutamate transporter-like)
- SLC7A9 (solute carrier family 7 member 9)
- SLCO3A1 (solute carrier organic anion transporter family member 3A1)
- PQLC2 (PQ loop repeat containing 2)
- MFSD12 (major facilitator superfamily domain containing 12)
- SLC38A8 (solute carrier family 38 member 8)
- SLC7A13 (solute carrier family 7 member 13)
- SLC25A26 (solute carrier family 25 member 26)
- SLC38A10 (solute carrier family 38 member 10)
- SLC6A9 (solute carrier family 6 member 9)
- SLC1A1 (solute carrier family 1 member 1)
- SLC25A29 (solute carrier family 25 member 29)
- LRRC8D (leucine rich repeat containing 8 family member D)
- LOC428322
- SFXN3 (sideroflexin 3)
- SLC36A4 (solute carrier family 36 member 4)
- TTYH3 (tweety family member 3)
- LOC100859837 (sodium-dependent proline transporter-like)
- SLC38A6 (solute carrier family 38 member 6)
- ARL6IP5 (ADP ribosylation factor like GTPase 6 interacting protein 5)
- LOC107056693 (uncharacterized LOC107056693)
- SLC25A22 (solute carrier family 25 member 22)
- SLC6A14 (solute carrier family 6 member 14)
- SLC6A17 (solute carrier family 6 member 17)
- SLC1A4 (solute carrier family 1 member 4)
- SLC6A19 (solute carrier family 6 member 19)
- SLC22A4 (solute carrier family 22 member 4)
- SLC1A2 (solute carrier family 1 member 2)
- SLC16A2 (solute carrier family 16 member 2)
- SFXN2 (sideroflexin 2)
- SLC7A7 (solute carrier family 7 member 7)
- SLC38A1 (solute carrier family 38 member 1)
- SLC7A10 (solute carrier family 7 member 10)
- KCNK7 (potassium two pore domain channel subfamily K member 7)
- SLC38A11 (solute carrier family 38 member 11)
- CTNS (cystinosin, lysosomal cystine transporter)
- PQLC2L (PQ loop repeat containing 2 like)
- SLC32A1 (solute carrier family 32 member 1)
- SLC1A6 (solute carrier family 1 (high affinity aspartate/glutamate transporter), member 6)
- SLC1A7 (solute carrier family 1 member 7)
- SLC43A2 (solute carrier family 43 member 2)
- LLGL2 (LLGL2, scribble cell polarity complex component)
- SLC38A4 (solute carrier family 38 member 4)
- SLC25A38 (solute carrier family 25 member 38)
- LRRC8A (leucine rich repeat containing 8 VRAC subunit A)
- SLC15A4 (solute carrier family 15 member 4)
- BEST1 (bestrophin 1)
- SLC1A3 (solute carrier family 1 member 3)
- SLC16A10 (solute carrier family 16 member 10)
- SLC17A8 (solute carrier family 17 member 8)
- SLC25A12 (solute carrier family 25 member 12)

GO term: amino acid transport
The directed movement of amino acids, organic acids containing one or more amino substituents, into, out of or within a cell, or between cells, by means of some agent such as a transporter or pore.
Identifier: GO:0006865
Parent terms: is a transport
Child terms with annotated genes: amino acid transmembrane transport (60); acidic amino acid transport (24); basic amino acid transport (12); neutral amino acid transport (36); L-amino acid transport (51); gamma-aminobutyric acid transport (8); methionine transport (2); ornithine transport (6); tryptophan transport (5); hydroxyproline transport (1); D-amino acid transport (4); amino acid import (1); amino acid neurotransmitter reuptake (1)
